# GOBP_PROTEIN_DELIPIDATION

Organism: Mus musculus
Source: MSigDB 2026.2.Mm, GO biological process

protein delipidation

Members (5):
- Atg4a (autophagy related 4A, cysteine peptidase)
- Atg4b (autophagy related 4B, cysteine peptidase)
- Atg4c (autophagy related 4C, cysteine peptidase)
- Atg4d (autophagy related 4D, cysteine peptidase)
- Sirt6 (sirtuin 6)

Exact source: GO:0051697
